Disease: microvillus inclusion disease
Species: Danio rerio
Database: Alliance of Genome Resources disease annotations
Description: A congenital diarrhea characterized by onset of intractable life-threatening watery diarrhea during infancy, lack of microvilli on the surface of enterocytes and occurrence of intracellular vacuolar structures containing microvilli that has material basis in homozygous or compound heterozygous mutation in the MYO5B gene on chromosome 18q21.
Identifier: DOID:0060775
Synonyms: congenital familial protracted diarrhea with enterocyte brush-border abnormalities; congenital microvillous atrophy; congenital microvillus atrophy; Davidson disease; DIAR2; diarrhea 2 with microvillus atrophy
Parent terms: is a autosomal recessive disease; is a congenital diarrhea; is a glycoproteinosis; is a Malabsorption Syndromes
Evidence codes: IEA electronic annotation; TAS traceable author statement

Associated genes (4):
- myo5b (myosin VB): implicated via orthology, IEA based on MYO4 (Sce), MYO5B (Hsa), Myo5b (Mmu) | implicated, TAS (t30834) PMID:27497746
- myo5ab (myosin VAb): implicated via orthology, IEA based on MYO4 (Sce)
- cdc42 (cell division cycle 42): implicated via orthology, IEA based on Cdc42 (Mmu)
- myo5aa (myosin VAa): implicated via orthology, IEA based on MYO4 (Sce)
